# Perifoveal ring of hyperautofluorescence

Organism: Homo sapiens
Source: Human Phenotype Ontology gene annotations

Genes with this phenotype in their diseases (22):
- PRPF8 (pre-mRNA processing factor 8): retinitis pigmentosa 13 (OMIM:600059, 2/7)
- IDH3G (isocitrate dehydrogenase (NAD(+)) 3 non-catalytic subunit gamma): retinitis pigmentosa 99 (OMIM:301148, 2/2)
- CFI (complement factor I): Autosomal dominant drusen (ORPHA:75376, frequent)
- EFEMP1 (EGF-like fibulin extracellular matrix protein 1): Autosomal dominant drusen (ORPHA:75376, frequent)
- GUCA1A (guanylate cyclase activator 1A): Central areolar choroidal dystrophy (ORPHA:75377, occasional)
- GUCY2D (guanylate cyclase 2D, retinal): Central areolar choroidal dystrophy (ORPHA:75377, occasional)
- FSD1L (fibronectin type III and SPRY domain containing 1 like): Retinitis pigmentosa 109 (OMIM:621656, 4/4)
- PRPF31 (pre-mRNA processing factor 31): retinitis pigmentosa 11 (OMIM:600138, 4/6)
- TTLL5 (tubulin tyrosine ligase like 5): cone-rod dystrophy 19 (OMIM:615860)
- AIRE (autoimmune regulator): autoimmune polyendocrine syndrome type 1 (OMIM:240300)
- MFSD8 (major facilitator superfamily domain containing 8): macular dystrophy with central cone involvement (OMIM:616170, 1/6)
- KLHL7 (kelch like family member 7): retinitis pigmentosa 42 (OMIM:612943, 3/3)
- TLCD3B (TLC domain containing 3B): cone-rod dystrophy 22 (OMIM:619531, 1/4)
- PRPH2 (peripherin 2): Central areolar choroidal dystrophy (ORPHA:75377, occasional)
- FDXR (ferredoxin reductase): multiple mitochondrial dysfunctions syndrome 9B (OMIM:620887, 2/2)
- CFH (complement factor H): Autosomal dominant drusen (ORPHA:75376, frequent)
- PROM1 (prominin 1): retinal macular dystrophy type 2 (OMIM:608051)
- UBAP1L (ubiquitin associated protein 1 like): Zeitz-Han retinal dystrophy (OMIM:621558, 1/1)
- TBC1D32 (TBC1 domain family member 32): retinitis pigmentosa 100 (OMIM:621280, 1/2)
- RAX2 (retina and anterior neural fold homeobox 2): retinitis pigmentosa 95 (OMIM:620102, 2/6)
- CLN3 (CLN3 lysosomal/endosomal transmembrane protein, battenin): retinitis pigmentosa 101 (OMIM:621548, 17/20)
- IFT172 (intraflagellar transport 172): retinitis pigmentosa 71 (OMIM:616394, 2/2)

Identifier: HP:0030629
Parent terms: is a Abnormal fundus autofluorescence imaging
